# 3-Aminofluoranthene

Organism: Homo sapiens
Source: DSigDB
Evidence: PubChem bioassay activity

Targets (28):
- DRD3 (dopamine receptor D3)
- TLR9 (toll like receptor 9)
- TNNI3 (troponin I3, cardiac type)
- APOBEC3G (apolipoprotein B mRNA editing enzyme catalytic subunit 3G): Potency 2.3109 uM; Potency 4.1095 uM
- CRHBP (corticotropin releasing hormone binding protein): EC50_Mean 4.79 uM
- NR3C1 (nuclear receptor subfamily 3 group C member 1)
- TAAR1 (trace amine associated receptor 1)
- RIPK2 (receptor interacting serine/threonine kinase 2)
- TNNC1 (troponin C1, slow skeletal and cardiac type)
- TSG101 (tumor susceptibility 101): Potency 9.1905 uM
- GMNN (geminin DNA replication inhibitor): Potency 2.9093 uM; Potency 9.2 uM
- CHRM5 (cholinergic receptor muscarinic 5)
- APOBEC3F (apolipoprotein B mRNA editing enzyme catalytic subunit 3F): Potency 4.1095 uM; Potency 4.6109 uM
- PRMT1 (protein arginine methyltransferase 1)
- KEAP1 (kelch like ECH associated protein 1): AC50_uM 2.01 uM
- CHRM4 (cholinergic receptor muscarinic 4)
- ESR1 (estrogen receptor 1): Potency 8.7228 uM
- CRHR2 (corticotropin releasing hormone receptor 2): EC50_Mean 4.79 uM
- USP1 (ubiquitin specific peptidase 1): Potency 5.6234 uM
- CHRM1 (cholinergic receptor muscarinic 1)
- NOD2 (nucleotide binding oligomerization domain containing 2)
- TNNT2 (troponin T2, cardiac type)
- AHR (aryl hydrocarbon receptor): AhR Potency (uM) 12.8033 uM; Potency 21.9107 uM
- PPARG (peroxisome proliferator activated receptor gamma)
- PRKN (parkin RBR E3 ubiquitin protein ligase): Potency 11.2202 uM
- RACGAP1 (Rac GTPase activating protein 1): IC50 39.19 uM
- NFE2L2 (NFE2 like bZIP transcription factor 2): AC50_uM 2.01 uM
- PLK1 (polo like kinase 1): Potency 9.4662 uM
